# Mononeuropathy of the Median Nerve, Mild

Organism: Homo sapiens
Source: Rat Genome Database disease ontology annotations
Evidence codes: IAGP association of genotype and phenotype

Genes annotated directly (1):
- SH3TC2 (SH3 domain and tetratricopeptide repeats 2): IAGP from ClinVar; IAGP from OMIM; IAGP from ClinVar PMID:14574644; 9 more

Identifier: DOID:9005946
Synonyms: CARPAL TUNNEL SYNDROME, SUSCEPTIBILITY TO; MNMN
Parent terms: is a mononeuropathy
